# ERBB2 role in signal transduction and oncology

Organism: Homo sapiens
Source: Enrichr library BioPlanet 2019
Set type: genes taking part in a curated pathway
Resource: https://tripod.nih.gov/bioplanet/

Genes (26):
AKT1, CARM1, EGFR, EP300, ERBB2, ERBB3, ERBB4, ESR1, GRB2, GRIP1, HRAS, IL6, IL6R, IL6ST, MAP2K1, MAP2K2, MAPK1, MAPK3, PDPK1, PIK3CA, PIK3CG, PIK3R1, RAF1, SHC1, SOS1,
STAT3
